# tubular aggregate myopathy 1

Organism: Homo sapiens
Source: Rat Genome Database disease ontology annotations
Evidence codes: IAGP association of genotype and phenotype; ISS sequence or structural similarity

A myopathy that is characterized by the presence of tubular aggregates in myofibrils and has material basis in heterozygous mutation in the STIM1 gene on chromosome 11p15.

Genes annotated directly (4):
- DNM2 (dynamin 2): IAGP from ClinVar; IAGP from ClinVar PMID:18414213; IAGP from ClinVar PMID:25741868; 1 more
- MYF6 (myogenic factor 6): IAGP from ClinVar PMID:25741868
- STIM1 (stromal interaction molecule 1): IAGP from ClinVar; IAGP from OMIM; IAGP from ClinVar PMID:23332920; 4 more
- TTN (titin): IAGP from ClinVar PMID:25589632

Identifier: DOID:0080089
Synonyms: autosomal dominant myotubular myopathy; TAM1
Parent terms: is a autosomal dominant disease; is a Tubular Aggregate Myopathies
